GOBP_CENTRAL_NERVOUS_SYSTEM_NEURON_AXONOGENESIS
Homo sapiens, MSigDB 2026.2.Hs, GO biological process

central nervous system neuron axonogenesis

Exact source: GO:0021955

Members (22):
ARHGAP35, B4GALT5, B4GALT6, C12orf57, CHRNB2, DRAXIN, EPHA4, EPHB1, GLI2, KIFBP, MYCBP2, NFIB, PAFAH1B1, PHOX2B, PRKCA, PTEN, SCN1B, SLIT2, SPAST, SPTBN4, SZT2, TSKU
